central nervous system tuberculosis
Homo sapiens, Harmonizome dataset DISEASES Text-mining Gene-Disease Association Evidence Scores

An extrapulmonary tuberculosis that results in formation of tuberculomas located_in brain or located_in spinal cord. (Human Disease Ontology, DOID_1638)

Set type: disease
Association: gene-disease associations from automated text-mining of biomedical literature
Measurement: association by text-mining

Genes (8):
WAPL ADA CD4 STAT1 FASLG ANXA5 MMP9 STAT3
